Organism: Canis lupus familiaris
Source: Gene Ontology annotations
Aspect: cellular component
Evidence codes: IBA biological aspect of ancestor; IEA electronic annotation

Genes annotated directly (3):
- ASCC2 (activating signal cointegrator 1 complex subunit 2): part of, IEA
- ASCC3 (activating signal cointegrator 1 complex subunit 3): part of, IEA
- TRIP4 (thyroid hormone receptor interactor 4): part of, IEA; IBA

GO term: RQC-trigger complex
A ribosome disassembly complex which dissociates stalled ribsome subunits as part of the ribosome quality control pathway. RQT complex is composed of a RNA helicase-family protein yeast Rqt2 (human ASCC3), a ubiquitin-binding protein yeast Rqt3, (human ASCC2), and Rqt4 (human TRIP4). The human complex has an additional component protein ASCC1 and can act as a transcriptional coactivator by interacting with transcription factors such as NF-kappa B.
Identifier: GO:0180022
Synonyms: activating signal cointegrator 1 complex; ASC-1 complex; RQT complex
Parent terms: is a protein-containing complex
